DisGeNET
Organism: Homo sapiens
Source: Enrichr
Each entry lists genes associated with a disease.

HIV Wasting Syndrome: IL1A, IL1B, IL6, WAS, TNF, MSTN
HIV-associated neurocognitive disorder: MMP8, CSF2, MMP23B, MMP23A, LAMC2, MMP21
HMG CoA lyase deficiency: HMGCL, CETP, OTC, LDLR, APOB
HTLV-II Infections: PSMD10, BCAP31, GOSR1, IL27, GSTO1, DNALI1, TMED5
HYPERALPHALIPOPROTEINEMIA 1: CETP, PLTP, APOA1, NAT10, APOE, APOA4, APOB
HYPOCALCIURIC HYPERCALCEMIA, FAMILIAL, TYPE III: CASR, AP2S1, CALM2, CALM3, CALM1
HYPOPLASTIC LEFT HEART SYNDROME 2: MYH7B, SYNPR-AS1, SYNPR, MGAT4A, PKD1L2, NKX2-5
HYPOTHYROIDISM, CONGENITAL, NONGOITROUS, 1: DUOX2, PTH, CHNG3, GNAS, CEP128, TSHR
HYPOTHYROIDISM, CONGENITAL, NONGOITROUS, 3: PTH, CHNG3, GHRH, GNAS, TSHR
Haemophilus Infections: LOC102723407, CD79A, UCK2, HLA-A, CMPK1, IGHA1
Hairy cell leukemia variant: ISG20, IGHV4-34, IL2RA, TP53BP1, TP53
Hallucinations, Auditory: CCKAR, ATXN7, CACNA1A, HOMER1, NRG1, SLC6A3, CLN6
Hamartoma of tongue: C2CD3, WDPCP, TCTN3, OFD1, NEK1
Hand eczema: IL5, SPINK5, FLG, IL4, IL31, IL13, TNF
Hand muscle atrophy: GJB1, ACTA1, SLC52A3, ALS2, NEFL, TRPV4, DCTN1, FXN
Hantavirus infection in conditions classified elsewhere and of unspecified site: DAXX, NOS3, TNF, HLA-DRB1, KNG1
Hardened artery wall: SMARCAL1, ERCC4, ERCC5, ERCC2, ERCC3, LIPA
Head circumference small for gestational age: VAC14, SMARCAL1, FRMD4A, PHGDH, RBBP8, DHCR7, RTTN, FIG4
Head tremor: SCP2, CACNA1B, PPP2R2B, FGF14, ANO3, MTM1
Headache associated with sexual activity: OXA1L, JPH3, IL6, KIT, ALB
Hearing problem: COL2A1, KL, SRRM4, NIPBL, TTPA, COCH
Heart Neoplasm: CCND1, TSC2, TSC1, ATP7B, SDHB, MIR217
Heavy Chain Disease: ASAH2, CD79A, MAL, STAT3, DIH1
Hemangioma of liver: IL17A, NPM1, VHL, GOLM1, HIF1A, SETD2
Hemangioma of retina: MMP1, MMP3, ELOA, VHL, ELOB, VEGFA
Hematocrit increased: EGLN1, EPAS1, VHL, SH2B3, JAK2
Hemiballismus: PPP1R1B, HTR2A, OPRM1, DRD2, CP, PDYN
Hemicrania: CSF3, IL6, IFNA2, OXT, GNRH1
Hemifacial microsomia: FGF8, SIX5, SLC46A1, TCOF1, CHD7, OTX2, SF3B2
Hemiplegia, Crossed: CACNA1A, SLC1A3, ATP1A3, TBC1D24, CGA
Hemiplegic migraine: PRRT2, PNKD, DNAH8, CACNA1A, SLC2A1, ATP1A3, ATP1A2, SCN1A
Hemodynamic instability: IL6, C20orf181, IFNG, TNF, NR3C1
Hemoglobin E disease: BCL11A, HBB, HBA1, HBA2, HBBP1
Hemoglobin M Disease: CYB5R3, HBB, HBA1, DLD, HBA2, DECR1
Hemoglobin SC Disease: SPTA1, RN7SL263P, THBD, HBB, HMOX1, VCAM1
Hemoglobin increased: EGLN1, EPAS1, VHL, GATA1, SH2B3, JAK2
Hemolysis (disorder): G6PD, HP, HMOX1, SLC40A1, ATP7A, SOD1
Hemolytic disorder: G6PD, ACKR1, PIGA, HBA1, HBA2, RHD
Hemophilic arthropathy: F7, F8, THBD, TNFRSF11B, TFPI
Hemorrhagic Fever, Crimean: IFNA13, IFNA1, ISG15, CCR5, NFKB1
